Organism: Mus musculus (genes given as human orthologs)
Source: Harmonizome dataset MPO Gene-Phenotype Associations
Set type: phenotype
Association: gene-phenotype associations from phenotyping studies of knockout mice
Measurement: association by various assays depending on phenotype

Genes (3):
- CITED2 (Cbp/p300 interacting transactivator with ED-rich tail 2)
- LTBP1 (latent transforming growth factor beta binding protein 1)
- MRTFB (myocardin related transcription factor B)

Set: abnormal cardiac neural crest cell morphology
any structural anomaly of the cardiac neural crest cells (NCCs), a subpopulation of cranial NCCs originating from the lower hindbrain between the otic placode and third somite; cardiac NCCs migrate to the circumpharyngeal ridge (an arc-shape ridge located dorsal to the forming caudal pharyngeal arches) and then into the 3rd, 4th and 6th pharyngeal arches and the cardiac outflow tract (OFT); cardiac NCCs contribute to the remodeling of arch arteries, septation of the cardiac OFT, closure of the ventricular septum, and innervation of the cardiac ganglia (Mammalian Phenotype Ontology, MP_0012747)
Link: http://www.informatics.jax.org/searches/Phat.cgi?id=MP:0012747
